microRNA set: Hmgn5
Species: Mus musculus
Database: miEAA, NPInter mature

microRNAs (1):
- mmu-miR-96-5p
